# FAS

Organism: Homo sapiens
Source: miEAA, NPInter mature

microRNAs (38):
hsa-miR-1257, hsa-miR-130a-3p, hsa-miR-144-3p, hsa-miR-183-3p, hsa-miR-199a-5p, hsa-miR-199b-5p, hsa-miR-19a-3p, hsa-miR-19b-1-5p, hsa-miR-203a-3p, hsa-miR-21-3p, hsa-miR-216a-3p, hsa-miR-27b-3p, hsa-miR-299-3p, hsa-miR-3129-5p, hsa-miR-3130-3p, hsa-miR-33a-3p, hsa-miR-3681-3p, hsa-miR-374a-3p, hsa-miR-374b-3p, hsa-miR-409-3p, hsa-miR-425-3p, hsa-miR-4325, hsa-miR-4458, hsa-miR-4500, hsa-miR-513b-5p,
hsa-miR-514a-3p, hsa-miR-514b-3p, hsa-miR-518a-3p, hsa-miR-526b-3p, hsa-miR-527, hsa-miR-544a, hsa-miR-548g-3p, hsa-miR-568, hsa-miR-582-3p, hsa-miR-643, hsa-miR-888-3p, hsa-miR-9-5p, hsa-miR-98-5p
